Organism: Homo sapiens
Source: TFLink, small- and large-scale evidence (part 2 of 3)

Targets, continued:
AASDH, EIF3I, SNX16, ZNF616, ITFG2, CCAR2, C4orf50, GYG1, SH3GLB2, TBR1, TSPOAP1, IGLV4-60, KCNJ3, C17orf58, MT-ATP6, ZNF574, RNF149, ERICH1, GTF2B, SLC25A15, STAG3, ZBTB11, IFT38, WNK1, ACSF3,
PRKAG2, WDHD1, PADI1, SCN3A, CFAP92, CRNKL1, SCN9A, MOSMO, ASTE1, CES2, CRTC1, POLK, CXCL2, SLC51A, RALGPS2, ADD1, NAGK, IFT46, BTBD10, CFL2, CHAT, DGKE, CMTM6, IQGAP3, CSMD3,
NOL8, USP27X, PCDHAC1, LRRC52, BTAF1, HYI, NEK11, PHYH, INPP5F, STX12, GNPTAB, ARMC9, ZNF608, NF1, ASNSD1, RNF220, GAPVD1, QPCTL, TMEM198, ZBTB25, BLOC1S4, TMEM101, GPSM1, MED15, CAMK2B,
TLCD1, XYLT1, CD55, ZNF860, SLC26A2, PCGF5, NPPB, CIPC, DACH2, SC5D, KRT19, NUP210, SLC4A2, DNLZ, MLF2, ZP1, EDC4, DDN, MIS18A, TEX54, COPS2, GFOD1, CEACAM19, NADK, HIVEP3,
MBNL3, MYH14, IL6, IPO9, AP2M1, CDKN1A, ARRDC1, ZNF354C, VPS26C, NRN1L, HHAT, CLIP4, BRPF1, E4F1, ALKBH5, TRPA1, SLC15A4, LSM12, CDIN1, TMEM134, FIRRM, ZKSCAN8, SH3GL2, SLC9A4, MUC6,
SPEM1, XXYLT1, COMMD3-BMI1, CAPRIN2, MAGOHB, ZFAND5, AP1M1, MET, SYNDIG1, ALOX15, CDNF, ZFP90, GATAD2A, TIPARP, PLEKHA2, RPL10, CRMP1, SLC4A3, BCL7B, NABP2, KCTD14, NCAPD3, ERAL1, TMEM108, RAD9B,
TRBV25-1, NEFM, CFAP69, MYO9A, KRT86, PTGES3, GFRA1, SENP8, NRBF2, KLHL22, COMMD4, NDRG1, RAF1, EED, MIA3, KMT2A, MALT1, SPOCK3, BTBD17, C5orf63, NCOR2, TMEM184C, KCTD8, TMEM14B, LMO3,
KCNT2, KRABD2, SLC35B2, FAM111A, PIWIL1, TMCC2, EDEM1, ARHGAP20, ARPC3, ZNF185, HOMER3, ADAM29, ARHGEF7, IL17RD, ACSL3, SMIM13, APOA4, TNS3, KRTAP9-6, MACF1, NUP107, PES1, TATDN1, GCG, SLC1A2,
ZSCAN31, MSMP, CERS2, SGTA, FAM3B, KLHDC2, CIMAP3, C17orf75, TAF11, AMPD3, HTT, ZGPAT, CBX5, ATP13A3, RNF43, GANAB, NEK9, MSH5, CDK5R1, PARP9, IRF2BP1, PACRGL, CLYBL, MED23, DUSP10,
UGT3A1, MCTP2, ANKRD13C-DT, IKZF3, TERF1, IGLV11-55, SMARCAL1, AHSA2P, FMO5, B3GALT2, ITGB1BP1, DRG2, GIPC1, RFXANK, SIX5, LEPR, LRGUK, RAMP1, RHOH, KIDINS220, VSNL1, POLG2, OTUD5, FAM131A, IGLV1-51,
GPR139, SLC35G2, LRRC40, NECTIN3, ITPRIPL1, TNFAIP1, MAP3K6, TDH, NET1, POSTN, ABCF3, RET, FAM111B, LOX, GNG2, TMEM187, SLC52A2, BAZ1A, SMIM23, RRAS2, MACROD1, ITGA7, RAD1, ANXA6, VSTM2B,
IGFBP2, MRPL18, FOXA3, EFCAB11, PGF, USP53, CALD1, CEP170, TBC1D1, FXYD6, CD164L2, CFAP90, MAD2L2, OSTF1, LRRFIP1, GSG1L, LHX9, ZNF609, USP4, SPTSSA, TST, ZSCAN22, DCAF5, CEBPZ, DHODH,
ERMAP, KRTAP10-10, SLC29A2, PLA2G12B, NOD2, IKBKE, RCC1, ZNF649, GPHA2, KRTAP16-1, CDKL1, LRRC37A3, RICTOR, RGS14, TBCD, PSMD7, RBL1, RAB1A, UQCC6, MC5R, SRC, QPCT, CREM, ILF3, SSH3,
PCDHGC3, HPCA, MARS1, RPS16, ANAPC7, VWF, FAM174A, GIGYF2, GRAMD1A, MKKS, ADGRD1, SLC7A8, CADM3, GOLM2, LRRK2, SETD1A, SLC1A4, RIOK2, MORC3, IFRD1, TRAF1, DCAF17, STIMATE-MUSTN1, BCAS1, HECTD4,
FOLR1, MRPL52, ZBTB2, PLA2R1, RPL27, CFAP299, RAD23B, LRATD2, YME1L1, SNED1, IFI6, NUP35, SLC22A2, PSME1, ARHGAP22, MFAP3L, ZNF839, SLC25A38, TRMO, TPRA1, C20orf141, FBXO40, SLC25A45, PANO1, BUD23,
RBP5, ZNF571, MUC5B, MPP2, CABLES2, TTLL11, BPI, CTDSP1, ROBO3, ALG14, CHRM1, DNAJC3, CFAP276, C1QTNF7, FCRL6, CENPC, BCL2L1, SCMH1, QSER1, PYGB, SLU7, NPRL3, KBTBD11, APBA2, ZNF221,
SNRPC, SGSH, ERLIN2, NDUFA6, POLR3B, IFT122, MEGF11, BSPRY, ADORA1, CIAO3, GTPBP8, ST8SIA4, CHD1L, DBF4, LSM7, RIOK1, SLC25A26, RASSF4, ASRGL1, CLIP1, NEK6, CIDEB, TENM4, LNX2, KCNE2,
CSF3R, CFAP210, H6PD, PRIM1, GABRQ, TLE3, MBTPS1, WDFY1, QRFP, TRBC2, ZCCHC14, NRXN2, CD3G, SRCIN1, TPRG1, EIF4EBP3, FAM131C, DARS1, ZFP57, TBC1D32, EARS2, CENPP, NLRP3, DENND4A, NUDT5,
CINP, RNF212B, JMJD8, IGHMBP2, RSPH1, AQP1, PPP1CC, TNNI3K, CHKB, RAB6B, UNKL, SP3, SMYD4, RHOT1, SPATA31G1, NPEPPS, DELE1, DUSP13B, TK2, MAGEA12, GFM1, SBK3, TRAM1L1, TCHH, NDUFB9,
ESS2, SLF2, MMP25, LIPF, FAM216A, WBP2, NPS, ZSWIM7, ABHD17C, RD3, RETREG3, ACTA2, NECTIN2, PDK2, NBPF1, COX6C, OTUD7A, RNPEP, PNISR, DCK, RELT, RGS17, GVQW3, DAZAP1, TUBGCP4,
CHD8, LONP2, SLC25A36, GSS, POC1A, PUM1, SDHC, TEX38, EMC7, PRPH, TCEA2, CCDC149, POPDC1, MZB1, SFXN4, FBXO16, PPP6R2, MED4, COXFA4, ETHE1, GABRP, KRT8, ARL2-SNX15, PAM16, CABYR,
NSUN2, STK38, MEA1, PLAC1, EAF2, DMWD, CLIC4, SNX15, PRKCB, TDRD9, KLHL24, MOB4, C4orf51, URGCP-MRPS24, LIN7A, RCOR2, ELF1, HMGCS1, IFIT1, PCARE, CGN, OCLN, KHDC4, PTPRU, USP44,
IKZF1, MYOM2, NDUFA11, SSC5D, PAK4, DRC10, BCAP29, ZNF470, NCAPD2, SERGEF, SPRR2A, PPIL1, NOTCH2, COPS5, NIBAN3, USP9X, USP40, PCLAF, UBC, SOCS3, EI24, MLYCD, SKAP2, GRAMD2A, TLL2,
EIF5B, SPATA2L, PKN2, PRDM10, C9orf50, TIGD7, ZNF816, GSTP1, MYNN, RABGAP1L, SLC38A2, RAB36, CDH26, LRFN4, DLL1, PROM1, DNAJC30, ZFTA, CYB561D1, EIF1B, TMOD2, NME9, PACSIN2, USP3, USP7,
IGFN1, FAM219A, ABCG1, SLC4A8, SATB1, TRIB3, PIGT, TOM1L1, TMEM214, RND2, ARMC1, AP4E1, CRPPA, GCC2, EIF4G2, B3GLCT, TMEM126B, NDUFC2-KCTD14, RIIAD1, ELMO3, DCAF11, KRTAP12-1, LRRIQ1, FCMR, TXLNA,
TMEM184A, GALC, CAMK2A, HNRNPUL2, S100A11, ZNF837, GOLPH3L, RBM48, CYSRT1, OTUD3, RBM23, HELZ2, MBOAT2, COQ10A, GSTZ1, PWP1, TRMT5, LURAP1, TUFM, RGS12, FCSK, CAPN5, CHCHD3, FGGY, ZNF180,
NACC1, TAS1R1, SUGP2, ZNF230, FBXW11, SLC25A47, FOCAD, LPP, MRPS18A, MX2, SALL3, NKX6-1, C6orf47, TMEM205, GRINA, FECH, VGLL4, EXOSC8, OPLAH, CENATAC, DRD2, CAGE1, UHRF1, LGR5, VWA3B,
SPATA2, SPR, NLRP11, MKLN1, ZNF568, SOS2, ZNF324, GTF2E1, SRR, DERA, ADRM1, SMYD2, SSNA1, CRKL, CABP4, EIF4B, SNUPN, USB1, MC4R, PPHLN1, ZNF17, CLDN19, PITPNM1, MUC20, LIN54,
RAD50, POC1B, IRAG2, ZNF321P, TMPRSS4, MEF2D, CCDC85B, EHMT2, WWP2, PARP3, SDR39U1, KCNK7, ZCWPW1, TPP2, OR6C70, GMEB1, ISOC2, BAZ2B, DIAPH1, ICE2, TICRR, AKR7A2, ELAPOR1, TCF12, ZSWIM3,
KRTAP4-3, TMEM132D, RNH1, PTTG1IP, KLHL41, POMC, MYL4, USP36, KBTBD3, ZNF207, ACACA, MIX23, PRSS45P, CCDC24, EGLN2, PMEL, CCM2L, ROCK1, ALK, LGI1, EMB, SPON2, LPXN, CFAP95, TWF2,
DGCR6L, CDH12, ATP2B3, CLDN10, HSF2, AP2S1, TNIP2, NRG1, MAPK15, PDLIM4, PRSS53, OR10P1, CCNP, PRMT2IP, POLR1D, RAPGEF1, FZD7, MYBPC2, NANOS1, SARS2, PLD1, USF2, MPND, MGRN1, GPLD1,
HTR1D, SMARCC2, LIPT1, CXXC4, MEF2B, SESN3, UGCG, PPY, OSBPL8, MGAT4B, FOXP4, TPM4, ZNF805, NXN, MPHOSPH10, TNFAIP2, MYO1B, ZP3, SP6, SDHAF1, CFAP68, IL17RC, YTHDC1, PLK1, ZNF707,
NPM2, RUSF1, PHGDH, FICD, KANK1, VEZT, CKS2, NEK7, COL1A2, MCRS1, MEGF8, PCLO, MAP7D3, UROS, PAX5, SUPT4H1, ACAP2, TRIM5, ADGRB2, NUDT17, CHRNA3, DCN, SFSWAP, LIN52, FGD4,
DHRS7, DNAJB2, KCNQ2, PDIA4, GGCX, TRIM29, ADCY9, SLC29A1, RAB3A, WRNIP1, SP4, RBM39, CYCS, GAN, ROBO1, TSPAN11, ZNF684, HYOU1, ETV5, FIBCD1, H2AC20, CLUL1, SAMTOR, DPP7, RGS5,
PDCL3, HIGD1C, SESN1, CTSS, TOMM20, FGF21, FBXO27, PUS10, PRDX1, RBM25, TAAR5, FBXO5, YKT6, TMEM64, ZC3H10, ORC5, LRRC14B, BICD1, NRSN2, CFAP119, CYC1, MYO7B, GCLM, GRIP1, RBM22,
CCNF, PDLIM2, BAD, RNF144B, CA1, MAP3K12, OCM, C1orf74, SLC35E1, KCNIP3, EPAS1, CCNL1, CYB561A3, FAM89A, TRIP6, ACTR6, SEMA3G, IFI27, ZNF709, PFDN6, MAL2, NUAK1, PIPOX, DKK1, OSBPL9,
LRRC14, CORO7-PAM16, CRAT, CDH3, ZNF737, ISCU, BIN1, ITGB2, USP22, LCN10, DCLK1, SQSTM1, CADM2, KDM4B, TMEM210, L3MBTL2, TRAV10, FGD2, TRIM65, MT2A, ARPIN-AP3S2, BLZF1, ANKRD45, G6PD, GET4,
NUP205, FAM167A, PUDP, SEMA4B, PXMP2, TUBG1, NXPE1, SLC7A4, SYTL3, EME1, RHOT2, COX11, RAP1GAP, NECAB2, MAP7D1, CSNK2A2, ACTN2, CASP4, TRIM23, LGALS8, CSNK1G1, TMEM182, RANBP1, TMEM167A, TMTC1,
NTSR1, SEC22C, WDR35, AOC3, APOL2, SLC4A1, STAT5B, PSTPIP2, MED10, ADGRA3, DENND2B, NLRC5, GPN1, YTHDF2, PLCG2, ARFGEF2, FBRS, ANKIB1, MMP9, MLPH, LYSMD1, CLN8, TNFRSF18, GMIP, RUNDC1,
ZNF200, MAPK8, UTS2B, UQCRC2, COPS7B, ZHX1-C8orf76, FHL1, SLC47A2, NIBAN1, FIG4, SEC13, MOV10, ZNF443, PRRT1B, DTWD1, CASP9, KDM2B, C1R, CIRBP, NTAQ1, TG, TADA1, TM4SF1, DNAJB6, C1orf210,
PCYT1A, MDGA2, TENM2, TMEM94, PTOV1, POFUT4, PLSCR3, VPS35L, RNF40, TSHZ1, MED26, DOHH, NOL7, TEX261, ING1, TEKT5, DAPL1, PXDNL, METTL21A, HCN3, ATP6V0B, DEFB115, MYBPC1, PLA2G4D, ZNF575,
SLC25A44, NRN1, FRMD4B, RPL36AL, CBY1, TMEM106B, SF3B1, DOCK9, VARS1, ZNF316, TMEM131L, ZNF584, POLR2K, PHKB, COPZ1, CPLX4, NFE2, SPATA17, EEF1AKMT3, NAA40, TPRX1, FLI1, ESAM, EFS, CCR2,
CCDC121, S100A13, EFHD1, CIBAR2, MFRP, RAB4B, RBAK, SIRT6, UMODL1, CTXN2, GCN1, RRM1, BAP1, TTPAL, PDZK1IP1, RGPD8, SKIL, PLS3, ADAM11, RPS24, FARP1, SPACA3, CAPN3, GIMAP5, C2CD4A,
WTAP, CFAP97D1, SNX29, SORT1, OR6K3, ACE, BICDL2, SRGAP2, NAA80, BCAT2, SNX8, CAMLG, PEX2, KIF25, CD79A, MGLL, ZFP82, ESF1, CDIP1, ARPC4-TTLL3, PRMT3, PDE2A, SLC38A3, SIX1, PNPO,
POLL, C1QTNF3, SLC17A7, STARD9, RANGAP1, AK5, LARGE2, MICU2, DKFZp313A047, CRYBG2, ARPC5, CCDC6, TMEM237, PANX2, MRPL13, NKAIN4, GADD45GIP1, SYT1, OR6S1, ZRANB2, MAP3K7CL, ISL1, CDH24, SPAG17, SGCA,
CCDC85C, TYW1, SSUH2, NUP160, MARCHF1, ISY1, SLC22A10, ZNG1C, LILRB1, UPF1, INPP5A, PMS1, KRABD1, GCK, COPS3, NCMAP, SHLD3, SLC38A11, TMEM266, AGO1, POU6F2, SCML2, DENND4B, ADAM22, CCDC146,
SPAG6, EEF1AKMT4, LSR, PCDHGA7, FBN2, ZNF510, ZDHHC12, DPH3, RNF11, TMEM125, GLDC, SPSB1, EPYC, UGDH, FGFRL1, VASP, CD6, CLPTM1, TESK2, GEMIN7, ALDH1A2, TBXT, DHX29, SAMM50, CHAD,
KRTAP5-3, OCSTAMP, RNF31, NDUFA5, SIRPG, ITCH, KCTD2, ADCY3, RABAC1, PNPLA6, SEMA6A, TSEN34, C3orf36, CDAN1, TMEM128, CLDN11, MTMR4, ABCC11, FUCA2, MYO19, MAP3K14, FXYD2, RBM42, STXBP5, SHPRH,
NDUFA1, BROX, ARRB2, SLC38A4, PCYT2, EXOC8, SLC6A12, NARF, NEMF, MPLKIP, ESYT2, KATNA1, IL9R, C1orf226, HERC5, ACTR1B, HEMK1, HIF1AN, HMCES, LAMTOR1, GPAM, SAMD9, ARL6, C8orf82, IRF5,
SCYL1, KCNJ11, QKI, MED16, MRPL30, TRGV9, CRIP2, S100A1, STC1, POGZ, ATP1A1, KLHL18, GBP3, TIPIN, CHSY1, KATNAL1, REC8, ARID1B, SMO, OTOP3, RDH12, PAAT, C2orf92, RAMAC, MRPL36,
SEC14L3, PRKCH, ZFAND3, FMN2, ZNF483, GOLGA5, SARDH, CBLIF, LRP10, P4HA3, ITGA6, PRPF18, COA3, ACRV1, SMAD4, ZNF385A, PALM2AKAP2, MATR3, PTBP1, ZNF331, DYTN, C1orf35, IFI27L1, PICALM, PIGH,
RFESD, TGFBRAP1, TBCC, EGF, FAM229A, ZFAND2A, PLGRKT, SMUG1, CAPNS1, BCAS4, SEPTIN3, USP5, C12orf76, NFE2L2, TRABD, ELP1, MCM10, AMBP, IL34, FANCG, BRCA2, ZFHX2, PRMT9, LRMDA, THBS1,
RELCH, LYRM1, CCNB3, BPGM, DUSP16, C5orf47, NFKBID, ARHGEF16, SAAL1, MT-ND3, ARHGAP15, PNLIPRP3, ZSWIM8, FRS3, SRSF5, KRCC1, CDK14, ZNF787, IMP4, ID1, SCN4A, POLR2M, SMCP, ESYT1, PREPL,
TGFBR3, SAMD8, CREG1, CLCNKB, ZNF7, CRIPTO, KLK2, RARG, EFNA1, DCAF15, TMEM70, SMIM30, TPD52L1, MAB21L4, NCK2, RCCD1, MRTFA, MX1, ADGRD2, SH3TC1, SKP2, VPS37B, B3GALT4, SLC48A1, NPHP4,
ZCCHC24, PNPLA7, H2BC21, CLCC1, AHSA1, ERGIC2, NT5C2, GABRG3, LONRF3, RAB5IF, TOPBP1, DDHD1, ADAT2, AGA, ZNF429, STRN, MLST8, POLD3, ZDHHC14, TMEM135, RIOX1, SRP19, DTD1, MRGBP, CITED2,
COA1, CCDC34, PNO1, DNAAF10, BSN, GADD45A, ABITRAM, TUFT1, FOXRED2, CST1, NFATC2, LRIG3, CFLAR, ISCA1, CSRNP3, CYP4F3, AP1S2, RGS2, ANTKMT, CABCOCO1, TM7SF2, DNMT1, CCL24, TRNAU1AP, FAM184A,
PPP2CB, TTYH3, STX4, CTSC, WDR87, CLU, GPR180, HELQ, OSER1, SF3B4, THADA, ASTN2, MPZL2, CXCR6, ARAP1, FRS2, CNIH2, RPS18, TRAJ21, MYH10, PIGF, PRUNE1, MPC2, STXBP3, ETV1,
PADI6, CFAP70, SRL, FSCN2, SPRYD7, FASTKD1, NEUROD1, ASPH, BOLA3, PARD6B, MOV10L1, MYT1, NAPA, LAPTM4B, C2orf81, PLK5, SLC43A3, CRIPAK, RANBP3, ATG4D, XYLT2, KRT15, LCN12, NPEPL1, PAAF1,
CFAP184, SCN8A, RCOR3, SARM1, TOB2, ITIH3, PRKD3, PDIA6, CPLANE1, GRIN2B, DRC1, KLK14, CLIC1, MYH7B, ZNHIT1, TMEM123, ZIM2, PLXNA4, PCNX4, UQCRH, ODR4, PCED1A, DUSP12, COPB1, TSTD1,
EIF4EBP2, DIS3L2, PECR, FRMPD2, ANKAR, CLNS1A, FERMT2, CUTA, PARP6, GLRX3, KCNH3, BCAS3, HIPK1, RPS3A, CEP128, IL13, PLAU, TRAPPC2, FBH1, CTSO, ANKMY2, GLI1, CPEB4, ZFC3H1, RPRM,
RCC2, CD1D, GTPBP3, DOC2A, CHD2, RPN2, DXO, ZNF799, LIPA, MARK4, ARHGAP24, CCDC97, TWSG1, PABPC4, MAP1A, SYNE2, C22orf39, RHOB, ENKUR, CRYAB, NPTX1, ZFP36L1, TMEM61, URGCP, EGFLAM,
ACSM1, DLAT, FAM53C, SAMD15, PCSK1, EDC3, H4C1, CRY2, C12orf42, PHF10, FBXL19, UGT1A5, COX8A, CER1, MTX2, METRNL, EPX, NAA60, AKAP1, PPP1R9B, ZNF785, GIT2, AFP, MAPK13, ARPC2,
TIGD6, ARHGEF38, CDK15, APLF, LOC400499, LRP12, DCC, RNF167, AIRIM, ZNF770, MROH1, ATRAID, CORO2B, TIMM13, CYTL1, ABHD13, THAP1, LSM4, SMIM14, HLA-DMA, TMED9, MARCHF10, SPRTN, FDXR, TPSD1,
SF3B5, GPRC5C, BCKDHA, DMD, SACK1F, VNN2, NTRK2, VRTN, DDX47, PHIP, TMEM130, MCCC1, C10orf143, PRDM9, RSAD1, NPPA, UBALD1, FNDC11, DDX1, SLC44A1, HERC1, GINS2, COX7B, POU2AF3, KLHDC4,
EEF1AKMT2, ABHD12, ZNF557, CSMD1, CAPN2, JUP, PUS7L, OLFML2A, YPEL3, FAM20A, EDF1, ZNF593, WNT11, FYN, MTUS2, NPAS1, UNK, COX18, GPR18, ERRFI1, TARS1, GRB2, C6orf58, TONSL, DDC,
ZBTB43, SLC39A11, STAMBPL1, PTPDC1, CA4, UGT3A2, CNTD1, BRD9, PGS1, LGSN, PRADC1, MZT2A, ZC3H14, SPEM2, MT-CO2, KLC3, SERTAD1, SH2D2A, FAM107A, ACAD9, SLC20A2, DNAH7, GABARAPL2, ZNF345, RANBP2,
REPS2, ZNF225, RAB8B, CCDC188, PLCL2, RUSC1, NXF1, LINC02694, MAP3K13, CRY1, GPT, TTC28, NAT10, ELSPBP1, AKAP17A, MAGI3, SPRR1A, CLINT1, SERPINA9, S100A2, FEM1A, CYP2R1, FAIM2, OR6T1, KRTAP10-2,
TMEM242, KLRC2, PCDHA5, LZTS1, HYLS1, GMCL1, CCBE1, YDJC, MAP6D1, IFT56, ANKRD11, MS4A8, IBA57, FLCN, UBQLN4, SLFN5, C2CD2, SMOC2, SLC41A1, MYO10, IL2RB, UBIAD1, SLC44A2, HADHA, OTUD1,
LRRC23, PLEKHG1, OR10G2, MT-ND2, NR0B2, SLC27A4, RNF10, DECR2, TMEM62, PAXBP1, GDPD2, ZBTB37, UBE2L6, DRC3, RPL30, KRT80, MMADHC, DCLRE1C, WRN, INO80B-WBP1, CD27, ZNF682, RPS6KB2, OR8B12, AKNAD1,
PNRC2, MYL5, STXBP6, AFAP1, MAP3K10, OSBP2, EEF1A2, RDH13, POLR2E, MYCBP, IPMK, IL23A, FAM177A1, WDR6, TNC, GNA12, ETV7, ALG13, DFFB, TBKBP1, ASB18, DNAJA2, ST13, ELP5, ADAMTS1,
VSIG1, NPC1, DNAJC25-GNG10, ATP5MC2, PPIH, RFTN1, CAPZA2, NR2F1, ABHD1, EHHADH, FCRL2, IL24, SLC26A9, ZNF597, ASIC4, MYMX, TMEM179B, DRC4, NUFIP2, TBC1D9, FAAP20, KIF2A, CHAMP1, TBL1X, ADCY2,
ZRANB3, SPPL2B, OSBPL7, REXO2, DLG4, ZNF783, LPCAT4, UCKL1, PSMF1, CSNK1A1, TMEM97, PJA1, ZC3H4, CCDC136, ARL15, CLTA, HSDL2, MAP4, NDUFAF5, COQ10B, ANK2, IMPA1, TMED1, PAX3, SUN2,
ZNF155, SLC18A1, SUPT6H, CDK5RAP1, CA11, ATP9A, SERF2, KRI1, MIDEAS, KLHDC9, ELFN1, GARNL3, OPTC, TYMS, HSP90B1, CCDC25, AP1AR, IRF2BP2, IFIT2, SCYL3, SULT2B1, ACTN1, LKAAEAR1, RNF141, IFT57,
MTFR1, PERM1, TMX3, HGS, FRZB, EEF1AKMT4-ECE2, PPP1R14D, EP400P1, NKAPD1, EEPD1, DBI, ASF1B, CC2D1B, NRROS, TMEM171, F8, WDR18, PCP4L1, TMEM39A, ZNF554, FCHSD2, TRANK1, ZNF569, TMEM120B, ZFTRAF1,
TRIO, KRTAP4-2, DDX42, MFNG, LMF2, VWA7, CKS1B, KIAA0040, PTPN6, IL1R2, KIF19, SLC9C1, HPRT1, VPS26A, FUNDC1, PLAGL1, MDS2, PMP22, CLDN16, SWI5, ADAMTS10, TMEM158, PCP2, GPN2, TFB1M,
AIDA, ABCB1, NOP9, SP1, RPL29, ATG14, SYCE2, EXD2, TM9SF3, DNAJC5, TXNRD1, KCTD5, SNRPG, VPS28, DDX31, NDC80, AFF4, SORBS1, SPHK2, GNAZ, TRIM28, RPIA, C3, PDXDC1, TMEM216,
RAB9A, GPR78, DNAH17, C8orf88, CFTR, GALNTL5, EOGT, NUP58, TUBA1A, SMARCC1, ACER1, MCEE, ZNF415, H2AC11, SLC38A6, RPL3L, PHF3, CCNE2, PEX10, DEFB113, TRIM2, RFC1, SORBS2, NAA30, CCDC175,
EIF2B4, RPL18A, MPP4, EXOSC10, SCNN1A, KLC2, ZNF623, MDGA1, METTL14, GPX2, SMARCE1, SALL2, BBC3, KRTAP5-10, ATP11A, ABCC4, ZNF583, SCAF1, TAF4, MAGEF1, BARX1, KRT38, GLI4, SP110, ANKRD44,
ABCA8, GUCA2A, AKR1A1, ATF5, ANAPC2, PEX12, CYSTM1, TGM5, ACKR1, VPS52, PCBP1, SLX4IP, NISCH, DHX8, ATG4B, CMC4, ACSS3, TSPAN8, UVSSA, NUBP1, CFAP20DC, ATP10B, GMPR2, PLA2G4A, TACC1,
RYR3, LCE3A, PEDS1-UBE2V1, MOGS, GNAT3, TSPAN1, CEACAM3, NAT14, PELP1, AGRP, SMYD1, BOP1, TLCD4-RWDD3, TSC1, KRT24, TKFC, ACTL6A, PEX5L, ICE1, BTN1A1, GHRH, STAG1, HMGCL, NEK4, TNFRSF11A,
MANSC1, LAMA1, LMAN2L, WDR26, ARHGEF10, MGAT5, FBXW7, EGLN3, RNF223, ADCY5, P2RX3, SH2D4A, SLC16A1, RACGAP1, RPS15, CRCP, FAM47E, GRHPR, METTL24, UXS1, PPP1CA, HENMT1, JMJD7, TTC21B, TBC1D10B,
ASF1A, CD164, MTRNR2L11, MMP15, C1orf122, ZNF696, PPP1R14A, KRT10, ATP5MK, ADAD1, IWS1, P3H4, NBEAL1, YIPF1, REXO4, TXN2, PCNX2, NDE1, LITAFD, EMC2, CDK5RAP2, PLA2G12A, PTK2, IFTAP, ANKS4B,
SPAAR, NAGA, GPR142, PRICKLE4, YPEL2, PALS1, ACSF2, RCAN1, SQOR, TMEM184B, EIF4E2, POU4F1, CDKN1C, S100A14, MPDU1, CCDC28B, MORF4L2, TMEM109, ABCD2, RCAN3, MAST4, HSPA1B, NRSN1, PCIF1, TM9SF4,
NTMT1, FOXO3, FAM107B, RAB2A, DDX39B, IQCK, KRTAP19-1, LILRB4, LYSET, IL5RA, HOXA11, ARF6, DHRS13, DAAM1, B3GALNT1, PGBD5, FBXL12, TMC2, PDZD7, C9orf72, NELFCD, LETMD1, COL9A3, MDP1, COMTD1,
NPW, AGBL5, TTC13, TMEM170B, HCFC1, DPF3, BAG6, SF3B2, SLC2A7, TRPT1, MCOLN3, TPGS2, ZNF544, ATOH7, CPXM1, SLC6A4, SRGAP3, RNF186, COG1, H2AZ2, CTBP2, PHF12, NUDT19, FAM13C, PRKAR1B,
ATP6V0C, LAYN, DNALI1, TRBJ1-6, ARHGEF19, DNAH2, ENKD1, CLP1, HNRNPM, CXCR4, IRX5, PDE4DIP, SCFD1, EPB41L3, KATNAL2, PXMP4, BBS10, ZNF197, SFTPC, DPYS, ZNF521, TRMT13, UBE3D, FCRL1, MFN2,
GDF9, TPO, PTK6, B3GALNT2, DYRK1B, TRIM16, IL17D, ITPR3, CSF1R, LPCAT3, OSGIN2, BCAM, BLTP1, AHI1, KCTD19, VMA22, AGBL1, TMEM248, TP53I13, ADH1A, SLIT2, YIPF3, POLRMT, SRRM4, DYNLT2,
RECQL4, PIGX, ASIC3, CLDN14, HSPB8, PRRC2A, MSL1, SPIDR, SENP2, RASA4, SH3BGRL, TFDP2, RIGI, ARID2, DOK6, COQ7, TIMCC, UBXN8, RUNX2, BLVRB, MBIP, SCD, POFUT2, PI4KA, TMEM141,
TPD52, MRPL41, ST6GAL1, SYMPK, INO80C, TSLIG3B, LRRC20, SZT2, SHOC1, MCM3AP, CFAP141, AP2A1, GRB7, RTKN, ARGFX, COG4, LRRN2, RAD18, PTPN11, ENTPD5, SNRPE, SNTA1, GDAP2, XPO1, TEN1,
SLC9B2, HYAL3, KLHL21, SULT6B1, PDE4B, OXSR1, RLF, ST3GAL2, SNAI2, DDX23, DUSP5, SHMT1, SPRED2, GMPPA, SHC1, PCSK7, QTRT1, TUSC2, EEF1E1-BLOC1S5, MRPS12, PGM1, CUL1, KRTAP4-16, FAM95C, LASP1,
COA7, TECPR1, CLDN5, LDLRAD4, C1orf232, PAF1, HSCB, EEF1A1, NXNL2, PALLD, ASGR1, RAD21, HNRNPUL1, MBD3L1, SLC24A3, PRMT8, TP53I3, SPPL2A, FAM181A, TUSC1, DMRTA1, CD151, CUTC, WIPF2, PPP6R1,
UBE2V2, SEC31A, FA2H, CWH43, PAX6, MRPL2, ATAD2B, NADK2, BPIFB6, SUCO, APH1A, UBN1, ABHD10, CDK6, ZNF775, HSF4, TREML1, VKORC1, SEPTIN9, EIF2A, CHSY3, HAUS1, TIMM29, CHRNA4, KCTD3,
ZNF250, ATG13, FAM151B, PDE11A, ZC2HC1C, BPIFA2, MICAL1, KRT5, FAM117B, LRRC37B, ZNF337, AKIRIN1, CUL9, NARS2, EHD3, SUGT1, DSEL, PIP4P2, SEC22B, KLHL3, OVOL1, ILKAP, KLC1, GNPAT, WARS1,
CDCA4, ZNF585B, ZNF212, PRSS48, CA8, RNF166, SMARCA2, PSMA4, OCIAD2, MARCKS, SIGIRR, NME2, CEP250, CSDE1, HEBP2, MPG, SULF1, PHYKPL, TRAP1, BTBD3, RPS26, C8orf76, SYVN1, ZBTB48, CCL28,
CCDC107, SLC2A8, FUT7, ACBD5, C14orf93, SLC4A9, DGCR8, RASL11B, FBXO31, LENG1, PAX9, IGLV3-21, CBLN2, CACNA2D3, TRMT11, HOXA6, CYP2D7, PRORP, TAF10, KIF3B, FMN1, SDHAF2, MROH5, XPO5, ARK2C,
SUSD3, DPYSL2, HYPK, CENPX, IGF2R, ELMO2, KIAA2013, MTF2, PPFIBP2, SDHA, SPRED3, DLL3, RSL24D1, TMEM161A, STAP2, MEX3A, NIFK, TSPAN13, GPD1, NEU4, SRSF7, DOCK7, ANKFY1, AKR1B15, ZNF213,
ABHD16A, MAML3, SLC25A16, PRPSAP1, SRRM2, VPS9D1, OPN3, HNRNPH1, ERN1, CHORDC1, GPRIN3, ZNF300, N4BP1, CPLANE2, BLTP3B, TBPL1, FBXW5, SLC35F4, ANKRD36B, NCOA2, MASP1, C1orf116, TMEM52, MFAP1, PRR18,
PPP3R1, COX20, PPP1R18, ACAD10, SH2D4B, CEPT1, ABL1, PDE4C, LZTS2, WFIKKN1, ADAM17, FBXW10B, ANKRD29, P2RY2, SEMA6C, DSP, TIGAR, ASPHD1, STX19, SPARC, CENPT, EMC8, MRPS18C, TEP1, RAD17,
BTNL8, RPRD1B, PKIB, ZNF14, ATP8A2, RAB3C, MRPL46, HSPA5, B3GNT8, HSPD1, DPEP1, GSTO2, APEX2, ACTN3, GLCCI1, REXO1, COL18A1, ATF1, GDAP1, UGP2, GLG1, COLQ, TMEM86A, LSP1, DYM,
MAEL, SKOR1, RAB40C, UBR3, TSC22D1, RARS1, SFXN2, WDR12, MAN1B1, MDC1, TRMT61A, TAX1BP1, OPRM1, COBL, KHSRP, ZEB1, MCM4, DYNLT2B, CTNNAL1, GTF2H4, GPR149, SNIP1, KRT79, PDE1C, HEATR5A,
MAPK1, PERCC1, PHC3, TIGD2, UBE2O, RPS15A, PLEC, TJP2, INPP4B, SLC25A51, POU2F2, IL40, NELL2, FAM227A, DUS4L, AMDHD2, ST6GALNAC3, FKRP, ZNF287, QTGAL, ZC3HC1, GNG10, DAO, DNAH5, S100A9,
PRSS50, SERPINE1, PKD1L3, C18orf21, PTGS1, PSMD2, SCN7A, MTLN, VTN, DGKB, PEX1, COQ5, ALG3, TMEM256, TSSK4, MAN1C1, ANKHD1-EIF4EBP3, R3HDM1, COMT, ECM1, TMEM87B, IKZF4, PNN, GABARAP, SMPDL3A,
PARP10, COPS7A, ZNF397, ULK3, LRRC8B, PPARD, ATP8B4, SLA, BMPR2, GJC1, MAST2, METTL23, ZSCAN30, VMP1, DNAJC4, ZNF165, HTR6, LIMD1, MEAK7, EEF2, SLC35A3, CXXC5, ST3GAL1, RHOQ, ASB2,
SACK1D, PLD2, LTBP1, CKLF, NOVA1, TENT5A, GBP5, ESCO1, SERP1, FANCC, ZNF251, RCN3, UBXN2A, DCAF12, DDAH2, RBM18, LIN7B, COG6, AOC2, HDAC7, CHRNB4, PTGR3, SYNGR4, KLF5, DZANK1,
RFX8, MYMK, PCMTD2, PKNOX1, GSC, SMTNL2, DYNC2H1, RPL23A, CD53, MED17, AIFM1, HTR2A, LIPG, RPS6KB1, CACNA1G, PAFAH2, RAB33A, SIAH1, H2AC21, ALDH7A1, EIF3H, SIRT3, BBS12, MRTFB, TM4SF4,
PHACTR4, FASTKD4, SPMIP6, LZTS3, LRSAM1, TRIAP1, TRNT1, EDIL3, EIF4A1, C1orf56, MTARC2, RNF207, NDUFS5, RIF1, PIK3CD, AREG, DBX2, TGIF1, SMYD5, TFRC, PKDCC, NXT1, HNRNPLL, CERK, RFX5,
PLA2G4E, EIF2S2, EPOR, ABCA5, TMA16, SCPEP1, PAMR1, FAAP24, SAT2, UFSP2, CDH1, MRPL37, NHERF4, FAM178B, UBE2G2, CYB561, SLAIN2, OR8B3, POLE4, PRPF31, CCDC90B, SLC25A35, TIMM17B, SIRPD, JAKMIP1,
SORL1, SKIC2, CSNK2A3, ANKS1B, CHP1, LARS1, FOXK2, TAFA1, CRTAP, LRRTM1, ZBTB16, RNF183, MAP4K1, AQP10, ZNG1A, VPS37C, PCCB, PLEKHG3, SSBP1, SCN2A, USP2, GPR87, EYA3, TSEN2, GAS6,
NDUFA2, RPP38, ARFRP1, KLF13, MYB, BZW2, NUP62, ZBED6, TMEM9, WDR55, TTC23L, BRWD3, RTEL1-TNFRSF6B, TNFRSF11B, IL11RA, PLK4, DMAP1, ADAM23, DARS2, TMEM105, ASB16, OR8B4, RNF135, ARHGAP30, PPIF,
SLC7A11, HOXC12, AHCYL2, CSK, UPRT, ZNF195, PGAM2, MAN2B1, MAFA, PPP5D1P, APOBEC4, RNF213, EXOC4, RPS4X, SLC66A1, KIF16B, SPATA6, CASP3, CHI3L2, PPP4R4, COL12A1, GNGT1, ZNF133, LDAF1, ELF2,
RSPH6A, REEP5, LARP4, KRTAP9-8, ATP2A2, PBX4, ASNS, CLCN2, LYPLAL1, FAM110A, PHB1, MTOR, SOX12, DSCC1, PGLS, IP6K2, MCM5, PPP1R1A, FXYD5, C1RL, FIP1L1, CYB5R1, RPS12, CDC20B, SIMC1,
CAPN14, UBE2E3, CDKN2D, TPMT, TRIB1, RNASE4, LY6G6D, ATP2B2, AKAP19, KANSL1, WBP4, SPACA5, PPFIA1, CPE, FOXP1, TBX15, AARS1, ZNF850, VAX2, BRICD5, DESI1, C8G, PANK4, MTNAP1, EME2,
RAB3GAP2, UVRAG, B3GNT6, SDE2, SLC46A3, CSNK1E, MAN1A2, ATXN7L1, XKRX, AHCY, MPO, RGS8, PPP5C, DGKZ, ARG2, FRG1, NR1H2, FRY, CYTIP, TMEM217, VWC2, ATXN2, LNX1, ERFE, ANO10,
NDUFAF4, LCA5, GABRA5, PHF1, EMC10, SLC24A4, AMPH, KCNS1, PIBF1, FADS3, CPAMD8, ABCC8, EFCAB10, ZZEF1, OR2B6, FAM3A, IGSF10, ATXN1, TMEM63A, SEPTIN10, ARL5C, SCEL, G6PC3, CYP4Z1, MAP3K11,
PLCH2, SLC16A14, MYL6B, NOP53, NAA38, RTL10, ALKBH6, PGM3, REG1A, ZBTB45, HDDC3, CIDEA, GPS2, MYO15B, CPN2, DDX10, MRPL38, MYO5C, ANKH, COL6A2, POR, RAPGEF4, SLC4A11, QRICH1, PAXIP1,
ZNF19, TRPV2, RMDN1, HMGN3, CRTC3, SHANK1, MDH1B, CES4A, CRLS1, SLC17A5, PIP5K1A, HSPG2, HMGCLL1, PARP8, PTPN12, ORMDL1, RNF6, ABCB8, TRIM26, RAB11FIP5, NFIB, GET1, FAM13A, SIRAL1, NLGN2,
MOGAT2, SIRT7, MPDZ, PKMYT1, APOOL, STAT5A, ATP5MC1, ACOXL, MFF, AKAP11, SPEG, FBXO7, ASCL5, ARHGEF4, CDC34, HGFAC, LRP6, RPL35A, LYPLA2, MATCAP1, C6orf118, ZNF12, RRP36, SLC6A15, B3GNT4,
PFN4, TXNL1, DLG5, UROD, HECTD2, SLC38A10, SMARCB1, SND1, SEPTIN1, KIF1A, ANKRD28, TNFSF8, TRPV3, IK, C8orf58, COQ8B, TMEM80, SAMD14, CSNK1D, DEF6, TMEM91, H2AX, DEK, CAPZA1, CLASP1,
SOD1, PFDN1, ABI3BP, WWC1, PBX1, PIAS2, LHPP, PRIMPOL, KNCN, FGF1, RGL1, RPRD1A, PNLIPRP1, ZNF84, CACNA1H, ITLN2, LIN28A, UNC13D, ZFYVE21, NUF2, B3GALT5, ST6GALNAC4, H2BC9, BRIP1, CEP290,
TNNI3, GPATCH2L, TECPR2, PPM1L, KMT5B, MCM9, POLR2H, FUT3, TBC1D29P, FCRL3, BNIP3L, PTPN1, P2RX6, LRCH3, STAM2, DSPP, SOAT2, PMS2, SCD5, FBXO46, BARD1, PHLDB2, ZNF688, CHRDL2, PSMC6,
TDP1, OTUD4, CYRIB, PEDS1, TCERG1, CHMP4C, LDB2, CTDP1, ANO3, AKT1, AP3D1, CPD, ADGRL2, ARHGAP45, FIZ1, DCDC2, ANXA9, SPAG9, ZNF217, CARMIL1, MAEA, ADAMTS5, FBF1, MED21, VDR,
ALG9, SYCE1L, MLIP, ZNF20, MIMS2, CCDC150, HEXIM2, CCDC120, RABGEF1, OGA, ZNF567, PHOSPHO2, TMED10, MCAT, GBA2, TMEM14C, IL38, GGPS1, EXOSC2, PYY, RSKR, TRMT112, VIM, CDH18, MATCAP2,
SNAI3, CIT, ZNF621, HAL, CTXN1, MRFAP1L1, SLC9A1, PGLYRP4, PPP1R9A, LYN, CNPY4, DGAT2, TPH1, PRMT5, MICOS10-NBL1, MAP4K2, ACSM6, SLC35F5, PRRC2B, ITSN1, SEPHS1, SCUBE2, ABCG2, MRPS15, CORIN,
TVP23C, ACOX2, ZPLD1, SEC24C, PISD, PNRC1, FBXO15, SRPRB, CREB3L2, SAP30, CCDC190, AP3M2, RNF103, NIPAL1, SCARA3, SLC25A4, SLC38A8, KY, LRRC45, OR2C3, TWF1, SLC12A1, SPACDR, TP53, BRCA1,
NFYA, TMEM239, SEZ6, TMEM116, RPS6KC1, METTL1, ZNF423, AKAP8, HNRNPD, ATF6, FUNDC2, SOX6, HMGN2, ETV6, IMPG1, VPS13B, CEP55, EIF1, MRPL45, ABHD18, UFD1, OAS3, PARVG, SCARF1, APPL2,
CXCL6, DMGDH, COMMD2, MAN2B2, CARD9, ENTPD6, LINGO1, SH3BP4, CARD19, SLFNL1, MRPL58, OTUD7B, CCDC38, ARGLU1, CEP131, RABEPK, GAD2, TAP1, FADD, BBS2, SNAI1, SLC6A16, GLOD5, TOLLIP, ICA1,
SSX2IP, RETNLB, PROX1, MDM2, INA, CALCOCO1, GFER, BAZ2A, FAM222A, SREBF1, MBD4, RAB3IL1, C5orf34, MRPS34, CFHR1, CDK18, KCTD13, DLX2, RGS6, ATP5F1E, ZNF528, MBOAT1, GUCA1A, REG4, ZNF311,
DNAJC19, DNAJC11, SEMA3B, DTNB, ZNF444, SACK1B, SSH2, USP24, FHOD3, DZIP1L, TSEN15, TAF1B, KCTD15, TNNC2, DHRS11, PTH1R, GAB1, MICB, STAT4, PDE8A, OSGIN1, EDEM3, MMP17, MTFP1, FAM222B,
DNM1, IL1R1, LDB1, SARNP, TTC1, RGL3, CNIH3, ARL4D, OAS1, CCDC102B, DLGAP4, SGIP1, TSPAN7, TIMM44, ATF7IP2, PHLPP2, PRR13, PGRMC2, TPST1, KCNQ4, CLPB, ERC1, ZMYM1, PLSCR4, UQCRB,
THOP1, STXBP2, IMMP2L, TRAV8-6, FAM81B, BRD8, PAG1, TUBB4B, DIPK1B, SMARCD2, IL17RE, CT45A1, ZNF628, LHFPL3, SPSB3, DNAI3, PRKCE, FHL2, BTBD8, ERICH6B, KRTAP1-5, GOLGA1, AQP6, PDE12, TNS2,
GAS2L1, PPP3CA, TACR1, CLEC2L, AP2A2, DVL3, ZFP69, MTA3, POLB, MED22, NAXE, METTL18, H2BC15, ASB15, EIF3B, INHA, GPR135, SLC5A3, CWC22, ZNF761, MYOM1, RRAGC, MRPL54, FNTB, NAF1,
SPECC1L, TMC4, ZNF282, TAOK3, ARHGEF28, NOP58, MIEF1, PDRG1, LIG4, HIBADH, ALPK2, DOCK4, PTMA, WDFY3, RAB1B, ZNF862, PATL1, TEX19, DYDC2, RASSF7, TBL3, GSTA4, COQ3, ADIRF, LY6G6F

Transcription factor: ASCL1 (achaete-scute family bHLH transcription factor 1)
